Curated Gene Ontology annotations of one organism
Evidence codes: IDA direct assay; ISS sequence or structural similarity

LUBAC complex (cellular component, GO:0071797)
- rbck1 (RanBP-type and C3HC4-type zinc finger-containing protein 1): part of, ISS

SCF ubiquitin ligase complex (cellular component, GO:0019005)
- fbxl15 (F-box/LRR-repeat protein 15): part of, ISS

apical plasma membrane (cellular component, GO:0016324)
- svct1 (Sodium-dependent vitamin C transporter 1): located in, ISS
- atp6v1ab (H(+)-transporting two-sector ATPase): located in, ISS

cytoplasm (cellular component, GO:0005737)
- Q6TL18 (Histidine kinase/HSP90-like ATPase domain-containing protein): located in, ISS (part of liver)
- fbxl15: located in, ISS
- svct1: located in, ISS
- SLC6A19 (Transporter): located in, IDA PMID:27255547

cytoskeleton (cellular component, GO:0005856)
- Q6YI33 (Actin): located in, ISS

dense body (cellular component, GO:0097433)
- Q6YI33: located in, ISS

extracellular region (cellular component, GO:0005576)
- gnrh1 (Progonadoliberin-1): located in, ISS
- gnrh2 (Progonadoliberin-2): located in, ISS
- gnrh3 (Progonadoliberin-3): located in, ISS

focal adhesion (cellular component, GO:0005925)
- Q6YI33: located in, ISS

intracellular organelle (cellular component, GO:0043229)
- svct1: located in, ISS

kinetochore (cellular component, GO:0000776)
- phf2 (Lysine-specific demethylase phf2): located in, ISS

membrane (cellular component, GO:0016020)
- rho (Rhodopsin): located in, ISS

nucleus (cellular component, GO:0005634)
- Q6TL18: located in, ISS (part of liver)

photoreceptor disc membrane (cellular component, GO:0097381)
- rho: located in, ISS

plasma membrane (cellular component, GO:0005886)
- rho: located in, ISS
- svct1: located in, ISS
- Q6YI33: located in, ISS
- SLC6A19: located in, IDA PMID:27255547

G protein-coupled opsin signaling pathway (biological process, GO:0016056)
- rho: involved in, ISS

G2/M transition of mitotic cell cycle (biological process, GO:0000086)
- fbxl15: involved in, ISS

L-ascorbic acid transmembrane transport (biological process, GO:0015882)
- svct1: involved in, ISS

L-leucine transport (biological process, GO:0015820)
- SLC6A19: involved in, IDA PMID:27255547

SCF-dependent proteasomal ubiquitin-dependent protein catabolic process (biological process, GO:0031146)
- fbxl15: involved in, ISS

absorption of visible light (biological process, GO:0016038)
- rho: involved in, ISS

bone mineralization (biological process, GO:0030282)
- fbxl15: involved in, ISS

brain development (biological process, GO:0007420)
- svct1: involved in, ISS

defense response to bacterium (biological process, GO:0042742)
- rbck1: involved in, ISS

dehydroascorbic acid transport (biological process, GO:0070837)
- svct1: involved in, ISS

dorsal/ventral pattern formation (biological process, GO:0009953)
- fbxl15: involved in, ISS

positive regulation of BMP signaling pathway (biological process, GO:0030513)
- fbxl15: involved in, ISS

positive regulation of canonical NF-kappaB signal transduction (biological process, GO:0043123)
- rbck1: involved in, ISS

positive regulation of protein phosphorylation (biological process, GO:0001934)
- LOC127376719 (Interleukin-1): involved in, IDA PMID:16713284

protein demethylation (biological process, GO:0006482)
- phf2: involved in, ISS

protein linear polyubiquitination (biological process, GO:0097039)
- rbck1: involved in, ISS

protein localization to plasma membrane (biological process, GO:0072659)
- W8FKQ5 (Collectrin-like domain-containing protein): involved in, IDA (has input UniProtKB:B5X4N9) PMID:27255547

protein ubiquitination (biological process, GO:0016567)
- fbxl15: involved in, ISS

regulation of calcium ion transport (biological process, GO:0051924)
- LOC127376719: involved in, IDA PMID:16713284

response to estrogen (biological process, GO:0043627)
- Q6TL18: involved in, ISS (occurs in liver)

response to toxic substance (biological process, GO:0009636)
- svct1: involved in, ISS

skeletal muscle satellite cell migration (biological process, GO:1902766)
- LOC127371100 (Ras homolog family member C): involved in, ISS

sodium ion transport (biological process, GO:0006814)
- svct1: involved in, ISS

transducin-mediated opsin signaling pathway (biological process, GO:0141190)
- rho: involved in, ISS

wound healing, spreading of cells (biological process, GO:0044319)
- LOC127371100: involved in, ISS

11-cis retinal binding (molecular function, GO:0005502)
- rho: enables, ISS

G protein-coupled photoreceptor activity (molecular function, GO:0008020)
- rho: enables, ISS

L-ascorbate:sodium symporter activity (molecular function, GO:0008520)
- svct1: enables, ISS

L-ascorbic acid transmembrane transporter activity (molecular function, GO:0015229)
- svct1: enables, ISS

L-leucine binding (molecular function, GO:0070728)
- SLC6A19: enables, IDA PMID:27255547

dehydroascorbic acid transmembrane transporter activity (molecular function, GO:0033300)
- svct1: enables, ISS

histone H3K4me3 reader activity (molecular function, GO:0140002)
- phf2: enables, ISS

histone H3K9 demethylase activity (molecular function, GO:0032454)
- phf2: enables, ISS

iron ion binding (molecular function, GO:0005506)
- phf2: enables, ISS

sodium ion transmembrane transporter activity (molecular function, GO:0015081)
- svct1: enables, ISS

transcription coactivator activity (molecular function, GO:0003713)
- phf2: enables, ISS

ubiquitin binding (molecular function, GO:0043130)
- rbck1: enables, ISS

ubiquitin protein ligase activity (molecular function, GO:0061630)
- rbck1: enables, ISS

Organism: Dicentrarchus labrax
